# negative regulation of quinolinate biosynthetic process

Organism: Sus scrofa
Source: Gene Ontology annotations
Aspect: biological process
Evidence codes: IEA electronic annotation; ISS sequence or structural similarity

Any process that stops, prevents or reduces the frequency, rate or extent of quinolinate biosynthetic process.

Genes annotated directly (1):
- ACMSD (aminocarboxymuconate semialdehyde decarboxylase): involved in, IEA; ISS

Identifier: GO:1904985
Synonyms: down regulation of quinolinate anabolism; down regulation of quinolinate biosynthesis; down regulation of quinolinate biosynthetic process; down regulation of quinolinate formation; down regulation of quinolinate synthesis; down-regulation of quinolinate anabolism
Parent terms: is a negative regulation of biosynthetic process; is a negative regulation of small molecule metabolic process; is a regulation of quinolinate biosynthetic process
Regulates: negatively regulates quinolinate biosynthetic process
